GO term: organ growth
Species: Gallus gallus
Database: Gene Ontology annotations
Description: The increase in size or mass of an organ. Organs are commonly observed as visibly distinct structures, but may also exist as loosely associated clusters of cells that function together as to perform a specific function.
Identifier: GO:0035265
Parent terms: is a multicellular organismal process; is a developmental growth
Child terms with annotated genes: heart growth (4); lung growth (1); bone growth (16)
Aspect: biological process
Evidence codes: IEA electronic annotation

Genes annotated directly (2):
- DLL1 (delta like canonical Notch ligand 1): involved in, IEA
- YAP1 (Yes associated protein 1): involved in, IEA

Further genes annotated to more specific terms (21):
TSKU S1PR1 NOTCH1 FBLN5 SHH LEPR STC1 NPPC ANXA2 CER1 NPR2 BMP10 DDR2 ATF2 A0A8V0ZYL9 SOX9 FGF10 CTDSPL2 SDC3 TGFB2 OSTN
